Organism: Bos taurus
Source: Gene Ontology annotations
Aspect: biological process
Evidence codes: IEA electronic annotation

Genes annotated directly (1):
- AURKB (aurora kinase B): involved in, IEA

GO term: positive regulation of lateral attachment of mitotic spindle microtubules to kinetochore
Any process that activates or increases the frequency, rate or extent of lateral attachment of mitotic spindle microtubules to kinetochore.
Identifier: GO:1905116
Synonyms: up regulation of lateral attachment of mitotic spindle microtubules to kinetochore; up-regulation of lateral attachment of mitotic spindle microtubules to kinetochore; upregulation of lateral attachment of mitotic spindle microtubules to kinetochore
Parent terms: is a positive regulation of attachment of mitotic spindle microtubules to kinetochore; is a regulation of lateral attachment of mitotic spindle microtubules to kinetochore
Regulates: positively regulates lateral attachment of mitotic spindle microtubules to kinetochore
